Organism: Homo sapiens
Source: Enrichr library BioPlanet 2019
Set type: genes taking part in a curated pathway
Resource: https://tripod.nih.gov/bioplanet/

Genes (104):
EP300, ELK1, INPP5D, IL13RA2, ETS1, ALOX15, MYB, THY1, PIK3R2, TFF3, RPS6KB2, IGHG3, SOS2, JAK3, GAB2, MTOR, FCER2, PARP14, STAT5A, IKBKB, SHC1, SOCS3, IRS4, CEBPA, IRS1,
IL4R, BIRC5, GRB2, SP1, OPRM1, AKT2, IGHE, IL2RG, BCL2L1, JAK2, RPS6KB1, IL4, DOK2, BAD, AKT1, RETNLB, MAPK14, STAT6, STAT1, AICDA, PTPN11, NFIL3, EGR2, MAPK11, IL10,
MYBL1, STAT5B, COL1A1, SHC2, SRC, SOCS5, FES, SHC3, HMGA1, COL1A2, STAT3, JAK1, HRH1, SPI1, PDPK1, CCL11, LTA, SHC4, IRF4, IL13RA1, CCL26, HLA-DRA, FOS, SOCS1, AKT3,
SOS1, SELP, CD40LG, CBL, TYK2, CISH, PIGR, RELA, CHUK, CEBPB, NFKBIA, IGHG1, GTF3A, MAPK3, MAPK1, BCL6, HLA-DRB1, GATA3, CCL17, PIK3R1, PIK3CD, PTPN6, PIK3CA, IRS2, NFKB1,
ARG1, ATF2, ITGB3, IL5

Set: Interleukin-4 signaling pathway
